phosphoacetylglucosamine mutase activity
Schizosaccharomyces pombe, Gene Ontology annotations

Catalysis of the reaction: N-acetyl-alpha-D-glucosamine 1-phosphate = N-acetyl-D-glucosamine 6-phosphate.

Identifier: GO:0004610
Parent terms: is a intramolecular phosphotransferase activity
Aspect: molecular function
Evidence codes: IBA biological aspect of ancestor; IEA electronic annotation; ISS sequence or structural similarity

Genes annotated directly (2):
- SPOM_SPAC1296.01C (phosphoacetylglucosamine mutase): enables, IEA; ISS; IBA
- SPOM_SPAC13C5.05C (N-acetylglucosamine-phosphate mutase): enables, IEA; ISS; IBA
